Relations of Homo sapiens PTPMT1 in curated interaction databases, through Pathway Commons

PTPMT1 interacts with AAR2 (BioGRID) [PMID 28515276]; AARS2 (BioGRID) [PMID 34079125]; ABTB2 (BioGRID) [PMID 33961781]; ACAD9 (BioGRID) [PMID 32877691]; ACSL4 (BioGRID) [PMID 27499296]; ADAMTSL4 (IntAct/BioGRID) [PMID 32296183]; AFG3L2 (BioGRID) [PMID 27499296]; ANLN (BioGRID) [PMID 31586073]; AQP3 (BioGRID) [PMID 33961781]; ATAD3A (BioGRID) [PMID 27499296]; ATP2A1 (BioGRID) [PMID 33961781]; ATP2A2 (IntAct/BioGRID) [PMID 27880917]; ATP5F1C (BioGRID) [PMID 27499296]; ATP5F1E (BioGRID) [PMID 27499296]; ATP5MK (BioGRID) [PMID 27499296]; ATP5PB (BioGRID) [PMID 27499296]; ATP5PD (BioGRID) [PMID 27499296]; ATP5PF (BioGRID) [PMID 27499296]; ATP5PO (BioGRID) [PMID 27499296]; ATXN10 (BioGRID) [PMID 28675297]; BPNT1 (IntAct/BioGRID) [PMID 28514442, 33961781]; BSG (BioGRID) [PMID 26186194]; C1QBP (BioGRID) [PMID 27499296]; CCDC90B (BioGRID) [PMID 32877691]; CCNF (BioGRID) [PMID 36114006].
PTPMT1 interacts with CD79A (IntAct/BioGRID) [PMID 28514442]; CDH23 (BioGRID) [PMID 33961781]; CFTR (IntAct) [PMID 36012204]; CHCHD2 (BioGRID) [PMID 27499296]; CISD1 (BioGRID) [PMID 27499296]; CLEC16A (BioGRID) [PMID 36538041]; CLPB (BioGRID) [PMID 27499296, 28675297]; CLPP (BioGRID) [PMID 31056398, 32628020]; CLPX (BioGRID) [PMID 27499296]; COPS5 (BioGRID) [PMID 21145461]; COQ5 (BioGRID) [PMID 27499296]; COQ7 (BioGRID) [PMID 27499296]; COQ8A (IntAct/BioGRID) [PMID 32707033]; COQ9 (BioGRID) [PMID 27499296]; COX15 (BioGRID) [PMID 32877691]; COX5A (BioGRID) [PMID 27499296]; COX7A2 (BioGRID) [PMID 27499296]; COX8A (BioGRID) [PMID 34079125]; CPT2 (BioGRID) [PMID 27499296]; CSE1L (BioGRID) [PMID 28675297]; CYCS (BioGRID) [PMID 27499296]; CYSRT1 (IntAct/BioGRID) [PMID 32296183]; DDRGK1 (BioGRID) [PMID 32807901]; DICER1 (BioGRID) [PMID 28675297]; DNAJA3 (BioGRID) [PMID 33957083].
PTPMT1 interacts with DNAJC15 (BioGRID) [PMID 33957083]; DNAJC19 (BioGRID) [PMID 33957083]; DNAJC28 (BioGRID) [PMID 33957083]; DUSP6 (BioGRID) [PMID 27432908]; ECH1 (BioGRID) [PMID 27499296]; EFTUD2 (BioGRID) [PMID 28515276]; ERGIC3 (BioGRID) [PMID 26186194]; FANCD2 (BioGRID) [PMID 28675297]; FBXO6 (BioGRID) [PMID 22268729]; FBXW7 (BioGRID) [PMID 33658012]; FHIP2B (IntAct) [PMID 34882091]; FKBP8 (IntAct/BioGRID) [PMID 27880917]; FOXA1 (BioGRID) [PMID 30572598]; FTL (BioGRID) [PMID 33961781]; GATD3 (BioGRID) [PMID 32877691]; GCN1 (BioGRID) [PMID 28675297]; GLS (BioGRID) [PMID 27499296]; GRK6 (IntAct/BioGRID) [PMID 32707033]; GRN (IntAct/BioGRID) [PMID 32296183]; H2AP (BioGRID) [PMID 33961781]; HDAC6 (BioGRID) [PMID 35676659]; HEATR1 (BioGRID) [PMID 28675297]; HINT3 (BioGRID) [PMID 27499296]; IL13RA2 (IntAct/BioGRID) [PMID 28514442, 33961781]; IMMP2L (IntAct/BioGRID) [PMID 31617661].
PTPMT1 interacts with IMMT (BioGRID) [PMID 27499296]; IPO8 (BioGRID) [PMID 28675297]; IPO9 (IntAct/BioGRID) [PMID 27880917]; JMJD4 (IntAct/BioGRID) [PMID 24981860]; KLK1 (BioGRID) [PMID 33961781]; KRT31 (IntAct/BioGRID) [PMID 25416956, 32296183]; KRT34 (IntAct/BioGRID) [PMID 32296183]; KRT40 (IntAct/BioGRID) [PMID 25416956]; KRTAP1-3 (IntAct/BioGRID) [PMID 32296183]; KRTAP10-3 (BioGRID) [PMID 25416956]; KRTAP10-7 (IntAct/BioGRID) [PMID 25416956, 32296183]; KRTAP10-8 (IntAct/BioGRID) [PMID 25416956, 32296183]; KRTAP10-9 (IntAct/BioGRID) [PMID 32296183]; KRTAP12-3 (IntAct/BioGRID) [PMID 32296183]; KRTAP2-3 (IntAct/BioGRID) [PMID 25416956]; KRTAP2-4 (BioGRID) [PMID 25416956]; KRTAP3-1 (IntAct/BioGRID) [PMID 32296183]; KRTAP4-12 (IntAct/BioGRID) [PMID 32296183]; KRTAP5-7 (IntAct/BioGRID) [PMID 32296183]; KRTAP5-9 (IntAct/BioGRID) [PMID 25416956, 32296183]; KRTAP9-2 (IntAct/BioGRID) [PMID 25416956, 32296183]; KRTAP9-3 (IntAct/BioGRID) [PMID 32296183]; LAMP2 (IntAct/BioGRID) [PMID 28514442, 33961781]; LCE2C (IntAct/BioGRID) [PMID 32296183]; LETM1 (BioGRID) [PMID 27499296].
PTPMT1 interacts with LMBR1L (BioGRID) [PMID 31073040]; LRPPRC (BioGRID) [PMID 28675297]; LTN1 (BioGRID) [PMID 28675297]; MAPK6 (IntAct/BioGRID) [PMID 21900206]; MCU (BioGRID) [PMID 32877691]; MCUB (BioGRID) [PMID 32877691]; MCUR1 (BioGRID) [PMID 32877691]; MDFI (IntAct/BioGRID) [PMID 21516116, 25416956, 32296183]; MDH2 (BioGRID) [PMID 32877691]; MFSD4A (BioGRID) [PMID 33961781]; MKI67 (IntAct/BioGRID) [PMID 26949251]; MON2 (BioGRID) [PMID 28675297]; MRPL12 (IntAct/BioGRID) [PMID 28514442, 33961781]; MSH6 (BioGRID) [PMID 28675297]; MTCH2 (BioGRID) [PMID 27499296]; MTNAP1 (BioGRID) [PMID 32877691]; MTUS2 (IntAct/BioGRID) [PMID 25416956]; MYC (IntAct) [PMID 34591642]; NBPF19 (BioGRID) [PMID 32296183]; NDUFA8 (BioGRID) [PMID 27499296]; NDUFAF2 (BioGRID) [PMID 27499296]; NDUFS3 (BioGRID) [PMID 27499296]; NIPSNAP1 (BioGRID) [PMID 27499296]; NOTCH2NLA (IntAct/BioGRID) [PMID 25416956, 32296183]; NOTCH2NLC (IntAct) [PMID 32296183].
PTPMT1 interacts with NUP133 (IntAct/BioGRID) [PMID 27880917, 28675297]; NUP160 (BioGRID) [PMID 28675297]; NUP205 (BioGRID) [PMID 28675297]; NUP85 (BioGRID) [PMID 28675297]; NUP98 (BioGRID) [PMID 28675297]; OXA1L (BioGRID) [PMID 27499296]; OXCT1 (BioGRID) [PMID 27499296]; PAK5 (BioGRID) [PMID 27499296]; PAM16 (BioGRID) [PMID 27499296]; PARL (IntAct/BioGRID) [PMID 31617661]; PDHA1 (BioGRID) [PMID 34079125]; PLEKHA4 (BioGRID) [PMID 31091453]; PMPCB (BioGRID) [PMID 27499296]; POLDIP2 (BioGRID) [PMID 27499296]; PRKN (BioGRID) [PMID 35256949]; PTPRA (BioGRID) [PMID 28675297]; RAB5IF (BioGRID) [PMID 27499296]; RAMP2 (BioGRID) [PMID 33961781]; RCCD1 (BioGRID) [PMID 33961781]; RGS20 (IntAct/BioGRID) [PMID 21516116, 25416956, 32296183]; RHOA (BioGRID) [PMID 31871319]; RHOG (BioGRID) [PMID 31871319]; SFXN1 (BioGRID) [PMID 27499296]; SIAH1 (IntAct/BioGRID) [PMID 25416956]; SKIC2 (BioGRID) [PMID 28675297].
PTPMT1 interacts with SLC16A1 (BioGRID) [PMID 27499296]; SLC18A1 (IntAct/BioGRID) [PMID 28514442, 33961781]; SLC18A2 (BioGRID) [PMID 33961781]; SLC1A1 (BioGRID) [PMID 33961781]; SLC22A4 (BioGRID) [PMID 33961781]; SLC25A1 (BioGRID) [PMID 27499296]; SLC25A3 (BioGRID) [PMID 27499296]; SLC25A51 (BioGRID) [PMID 32877691]; SLC2A12 (IntAct/BioGRID) [PMID 28514442]; SMC1A (BioGRID) [PMID 28675297]; SMC3 (BioGRID) [PMID 28675297]; SNAP29 (BioGRID) [PMID 27499296]; SSC4D (BioGRID) [PMID 32296183]; STK32C (IntAct/BioGRID) [PMID 32707033]; STOML2 (BioGRID) [PMID 27499296]; SURF1 (BioGRID) [PMID 32877691]; TAB1 (IntAct/BioGRID) [PMID 21900206]; TELO2 (BioGRID) [PMID 28675297]; TIMM44 (BioGRID) [PMID 27499296]; TIMM50 (BioGRID) [PMID 27499296]; TMEM14B (IntAct/BioGRID) [PMID 32296183]; TMEM70 (BioGRID) [PMID 32877691]; TNPO1 (BioGRID) [PMID 28675297]; TRAP1 (BioGRID) [PMID 34079125]; TRIM27 (IntAct/BioGRID) [PMID 25416956].
PTPMT1 interacts with UQCRB (BioGRID) [PMID 27499296]; UQCRC2 (BioGRID) [PMID 27499296]; UQCRFS1 (BioGRID) [PMID 27499296, 33961781]; VIRMA (BioGRID) [PMID 29507755]; XPO4 (IntAct/BioGRID) [PMID 27880917, 28675297]; XPOT (BioGRID) [PMID 28675297]; ZNG1A (IntAct/BioGRID) [PMID 26186194, 28514442, 33961781]; ZRANB1 (BioGRID) [PMID 35944360].